HT55
Homo sapiens, Harmonizome dataset DepMap CRISPR Gene Dependency

cell line derived from Colorectal Carcinoma Tumour (Cell Model Passports, SIDM00541)

Link: https://depmap.org/portal/cell_line/ACH-000926
Set type: cell line
Association: gene-cell line associations by sensitivity of cell line to gene knockdown
Measurement: relative cell proliferation

Genes (837):
CTCFL, CTSZ, ZBP1, ZNF831, CFAP61, STX16, BCAS1, C20orf173, VAPB, NPEPL1, RAB22A, APCDD1L, TUBB1, DOK5, KIF16B, GNAS, ERMP1, INSM1, RBM38, GGT6, CERS6, MACROD2, CYP24A1, ZNF799, ATP9A,
GGT7, EDEM2, CNBD2, CEP250, FAM24B, NCR1, ABR, CAMTA2, DPYSL3, CHGA, ZCWPW2, TOLLIP, FAM47B, ITCH, PLD2, PMEPA1, ZNF232, SPMIP5, EDN2, CCR5, IAH1, FATE1, CFAP161, SMIM9, LRATD1,
FGG, PNMA6A, DCAF8L1, KCNN3, TK2, APOO, PRSS33, LLGL2, FER, LECT2, KRTAP1-4, SHPK, CCM2L, IDS, OR2L13, CPNE1, GLTPD2, ITPRIP, LIAT1, TMEM35B, NENF, ILKAP, LCNL1, TLCD2, SPAG4,
CDH16, SPATA22, INCA1, TTLL11, B3GALNT2, SACK1C, RMC1, DGAT1, RUSF1, PLA2G7, IQGAP1, ARMCX6, DEFB114, SIGLEC9, CASS4, NAPSA, CCL4, SIGLEC12, CD70, ALDH3B2, CCDC146, SLITRK2, ABCD3, C8G, GTSF1L,
RTL3, MEF2A, CACFD1, GNMT, ZNF543, EEF1E1, TMEM218, PCDHGA11, SENP8, DCBLD1, CNTRL, C4orf46, WBP2NL, GPR151, OR8D1, SPANXB1, IDH2, MPZL2, PITPNA, SLC2A6, CHRND, HCK, AKAP1, GP1BA, VWA2,
KRTAP3-3, NAT2, COBLL1, CYP4Z1, HLA-G, MX1, KCNRG, TAAR5, ZNF585B, POFUT2, CAMSAP1, OGG1, MEP1A, TESPA1, TMEM128, SBF2, PRMT2IP, HTR3A, SLC52A1, KLK4, KLHDC7A, PAGE2, CHPF2, ZZEF1, OR5T1,
TMEM45B, GATA6, SLC9B2, CDK5RAP1, MAGEA1, PLA2R1, KBTBD2, ULBP1, PARP10, SCAND1, GDF5, RSPH3, ZNF398, ZNF691, TMEM59L, LCN8, TMEM266, PXYLP1, PDIK1L, CTSD, TMEM141, OVCA2, OR51B4, SATB2, CYB5D2,
CRIP3, NHS, PRICKLE4, OR2M5, SIAH1, LGALS3, NR3C2, OR5AK2, RXRA, ZFP64, RHOXF2, PNPLA2, ERBIN, SQLE, OR13H1, TCF7L2, GPR68, MYLK2, ACTL7A, CFAP43, UGT1A3, SEL1L2, CDX2, PPARG, ABI1,
PKD2L1, PHTF2, MAP7D1, PLCD1, ECPAS, TM9SF4, NHERF4, CXCL16, EXOG, LTK, ARMC9, CRISPLD2, GRK2, KIF5B, CRYBB3, KRTAP4-4, POFUT1, BTBD9, CHRNG, SULT2A1, LRRC41, PBX3, C15orf40, SMYD4, PRIMPOL,
EFNB1, PTH2R, C6orf132, GPNMB, ATP1B4, MAP1LC3A, ABHD14B, TMEM74, NCOA6, IMPG1, ABCC10, FAM209A, HTR3B, TMEM181, SLC38A10, GPC3, DSG4, SCMH1, KLHL29, CES2, IL17A, ABCG4, AK7, OR2AG1, DALRD3,
ZNF70, SNX4, GSTA3, ZNF449, ZBTB7B, OR2G6, ANGEL1, OR2J3, VPS13C, C11orf65, C1GALT1C1, MUSK, GPR180, SUN5, CD9, ZNF624, ESD, STRA6, SH2B1, LCN6, OR10H2, TCTN3, NCEH1, TPRG1L, LYPD2,
GFRA1, NAP1L5, CAMK2A, GABARAPL1, OR2A5, SP100, ABCG8, IFNA14, UBFD1, SFI1, ZNF563, HSPB7, SPATA21, PCDHB8, LRCH1, AQP12B, DENND3, MFNG, TERB2, UPF3A, XIRP1, HSBP1, CSF3, ENO3, ZNRF4,
CPT1C, TEX2, ESRP1, OR7G3, HPF1, KIRREL3, ZDHHC6, TRPM5, HBP1, RCC2, OR5H6, SPATA25, CFAP20DC, HOXA5, TOP1MT, NPS, HDAC4, OR1A2, IFNA1, ADRA2A, SLC44A3, FAM209B, PROCR, SLC12A6, GABRE,
TMEM47, RNF214, CKLF, ANKHD1, PLPP4, UNC79, SLIT1, PNLDC1, GML, CGB7, ZNF594, STARD6, NIT1, TAS2R38, MUC5B, TDRD12, S1PR2, MKLN1, CTNNB1, NTS, ARHGAP17, RASD1, ZDHHC21, GDPD3, RHOT2,
TRDN, BRK1, LYVE1, REN, BMP2K, MAGEA11, MLIP, TMA7, TTC28, NUDT11, ADPRHL1, DEFB1, FCN3, SLC35D3, ERLEC1, ZBTB49, CLDN25, CCNI2, BMP7, SMAD4, TCTN1, PWWP3A, C2CD4C, MLF2, FSTL4,
MACO1, PRSS38, IRF2BP2, CTNS, TECTB, CTPS2, CYP4F12, IFT70B, MPV17L, STC2, ZFP57, DUSP14, PCSK1, CYBB, TMCC3, SIDT2, SLC25A11, TKTL1, VNN2, PLS1, FASTK, NOS3, FUNDC1, ZNF684, CD27,
ZFP3, OR2F2, ERI3, ORAI3, OPTN, PFKFB2, CXorf58, TSN, DTNB, KAZALD1, PRAM1, PTCH2, UQCC1, BTBD10, PARP6, ENAM, IGSF9B, CDR2L, OR2H2, ASPG, SERPINF2, TUBA3E, WNT5B, GDF3, XKR7,
PHEX, USP17L13, KIF7, PLK5, TMEM178B, CDO1, TEX9, SLC22A16, EVA1C, KBTBD13, CRISP1, OR5P2, OPN5, HEPACAM, BRMS1L, TRPV6, LRGUK, TICAM2, CHI3L2, ZNF548, DBNDD1, BMPR1A, SPATA6, CYP4A22, BNC1,
C6orf120, OR4M1, KRTAP3-1, ETS2, NTRK3, DGKD, OR5D16, KRT10, HMGN3, INS, ATG4A, PLAGL2, SLC12A3, KLK5, ALDH1A2, RHOD, STK26, KCNH4, TMEM222, CCDC90B, CPA5, PDE6D, HERC3, DMTN, RHOXF2B,
HCAR2, TIGD7, BTBD2, KIR3DL2, CCDC150, UGT1A8, KDM7A, SERPINI2, NT5DC3, ST6GAL1, ZNF689, RGS22, DDR2, PRR5, GNRHR, LRG1, BPIFB2, GSTA1, UBE2E1, CD3D, RFPL2, ABRACL, BEX1, SMDT1, NIBAN2,
GALNTL5, CSPG4, KRTAP4-6, HAVCR2, COL4A1, TRPV3, DKK3, SPTLC3, RRP1B, UBR2, GABRQ, SCARF1, SP2, CTTNBP2, TLX1, ACSBG2, DDX60L, RAET1G, CARF, ANGPT2, NTMT1, CCR3, LY6G6C, ZMYM6, CSPP1,
OSBPL10, KCNJ13, REG1A, CNP, MAP4, STARD10, ZNF212, ZBTB7A, SMIM3, LRRC56, LCN10, ISX, APH1B, ACTN4, AKR1B15, HCN3, SLC26A2, MAP2K5, ANKRD28, PDZD7, OR51D1, ZNF555, PIGU, ING5, OR4C6,
SPP1, PHOSPHO1, OR52A5, TSPAN14, TNFRSF21, HOMER2, OR1D5, GUCY1A2, TEX29, PTAFR, ADGRD1, CEP104, ZNF705B, ZNF222, C18orf32, UGT1A4, CRELD2, IP6K1, ABCA2, IFNA4, DCAF4L2, F13B, PTGES, NDST4, MAJIN,
CLCF1, RNASE10, CD163, NPNT, TSPAN4, KDM4D, RASGRF2, PHF20, IL10RA, TRIML2, EFHC2, TRAF3IP2, HNMT, XKR6, MYO15A, ARHGEF37, LY6D, NEU2, EIF2AK2, PATE4, CUL7, ABCA1, ARNT, CNN3, SVIP,
SLC9D1, FGFBP1, CDC42SE1, SMTN, NDRG4, SACK1D, MMP24, WASF2, TRPM2, CH25H, PDE1C, MEA1, DNAH7, SEPTIN12, ZNF664, LGALS9B, YLPM1, ALLC, IRS2, ACAD11, L3MBTL2, C8orf33, ZNF248, SOCS6, PTGR1,
PLG, ZCCHC10, CELSR3, ACSM5, H2BW1, CCL23, YIPF3, NKX1-2, RWDD2A, TM6SF1, CTDSP2, OTOL1, TLK1, UBE2Z, HOXA7, MFAP2, MUC12, FERMT1, ENTPD6, SNX22, ALDH4A1, IKZF5, PLAAT2, EN2, MAD1L1,
LIPE, IFIH1, ARSH, TEX38, ADM5, BACE1, IL34, CIMAP1C, NECAP2, CST7, FASN, KLHL30, ZNF592, RBKS, SMIM5, CYBRD1, GPR39, CT55, HSPH1, CABLES1, AJAP1, TMEM63A, GPR32, MINK1, CD300C,
CPSF7, MADCAM1, NFASC, PDE6B, CMBL, BOD1L1, MYL6, CDC25A, AQP3, COMMD1, TAPBP, PATE3, YOD1, NLN, OXER1, ZDHHC18, CHLSN, OR1A1, TFAP2D, ITM2C, ERGIC3, FAM117B, KRTCAP2, STKLD1, KCNH2,
TMEM43, CD33, OR1E2, GSDMB, COL4A4, CPD, SMYD2, BPIFB3, GAB1, SEC14L3, ACYP2, ANPEP, ENTR1, SCN3B, APPL2, C1QTNF9B, PCDHB5, ADAMTS20, ATP2B1, AP3B1, ASTE1, KIF1A, DLAT, VTA1, TMEM202,
GRHL2, PSG9, HAGHL, LTA4H, RNF166, KAZN, FOXS1, CRB2, PANX3, CRISP2, DIAPH2, IGF1R, LRCH2, GPR20, NBR1, TMUB1, BACE2, ARPIN, CEP41, CD244, MPO, KRT31, RIPOR1, SYTL4, SLC15A4,
VIPAS39, USP3, AIMP2, EVX1, MAGEA6, SIRT4, SLC7A14, ATP2A3, ZNF343, ZNF12, ARMC2, CCDC27, SAGE1, ZNF786, SPATS2L, ATP2B2, MIER2, TASP1, RASEF, ZP2, ECEL1, PARP3, SMAD6, GPBP1L1, SPATS1,
AGRP, KLF4, CUL9, PDHA1, KCNQ3, SLC14A1, NUP62CL, NLRP2, UPP2, TJP3, XIRP2, VMO1, MYCL, RELL2, GBGT1, PIGH, DPP10, KNG1, TJAP1, ANKMY1, ICA1, GTF2A1L, BARX2, RAD54L, FBXL22,
PRDM15, HGFAC, MARK2, RAB40C, CCRL2, ASIC3, FDFT1, ZNF169, RECQL5, SH3D19, RNPEP, SNX16, CCN2, CLEC18B, WNT8B, PCDHB11, TRIM55, MREG, NLRP7, KLK11, NAP1L4, CKS2, ABHD12, SFRP4, ZMYND19,
PREP, CRYGD, HOXD8, RNF167, LIPM, DSG3, TNFRSF17, CHRNE, SPMAP2L, NOL4L, P3H4, FAM120A
